progressive pseudorheumatoid arthropathy of childhood
Danio rerio, Alliance of Genome Resources disease annotations

A osteochondrodysplasia characterized by autosomal recessive inheritance with typical onset around 3 years of age, progressive severe degenerative joint disease, platyspondyly, epiphyseal enlargement but absence of inflammatory joint disease that has material basis in homozygous or compound heterozygous mutation in the CHST3 gene on chromosome 10q22.

Identifier: DOID:0090004
Synonyms: CCN6-RELATED CONDITION; PPAC; PPD; progressive pseudorheumatoid dysplasia; SEDT-PA; spondyloepiphyseal dysplasia tarda-progressive arthropathy syndrome
Parent terms: is a autosomal recessive disease; is a osteochondrodysplasia; is a arthropathy
Evidence codes: IEA electronic annotation

Associated genes (1):
- ccn6 (cellular communication network factor 6): implicated via orthology, IEA based on CCN6 (Hsa), Ccn6 (Mmu)
